triglyceride biosynthetic process (GO:0019432)
Caenorhabditis elegans, WormEnrichr library GO Biological Process AutoRIF Predicted zscore

Set type: genes predicted for the term from their co-expression with genes already linked to it

Genes (200):
unc-80 jnk-1 mgl-3 mpz-1 kcnl-3 ace-2 trp-2 jph-1 egl-44 kcc-2 K09E4.4 lev-10 dkf-2 H11E01.3 lgc-56 F46G10.2 zfh-2 gbb-2 nlp-13 rpm-1 kin-2 unc-79 K05F1.6 olrn-1 abts-3
flp-9 ckr-2 arcp-1 unc-104 pghm-1 unc-13 ist-1 sma-9 scd-2 sbt-1 frm-7 syd-1 rbf-1 npr-28 egl-2 fbxl-1 kin-1 egl-4 tub-2 lgc-50 unc-16 Y71G10AR.4 zfp-1 lec-3 F32B5.7
atln-2 camt-1 ZC581.9 gpa-3 T28D6.5 clip-1 DH11.5 tyra-3 gar-2 vhp-1 gar-1 glb-24 cdka-1 dmsr-1 pdfr-1 ida-1 kcnl-1 unc-103 nhr-1 K02F2.5 fmil-1 cha-1 egl-10 F10E7.9 C26D10.6
nep-26 mfsd-6 F20D6.8 cfi-1 lin-59 unc-53 ncr-1 mca-3 F54G2.1 cpna-5 xbx-5 ZC443.4 lim-9 marc-5 nssp-70 unc-43 nrsn-1 hif-1 mig-39 ptp-3 pdf-1 dyn-1 cab-1 pde-3 hda-4
rgs-6 bug-1 unc-14 unc-36 F57C7.4 rpy-1 dlk-1 mrp-1 ncs-2 VM106R.1 unc-73 daf-5 kvs-3 F32B5.6 azin-1 nhx-4 snt-4 nep-11 F28E10.1 dgk-5 jip-1 unk-1 ncx-4 T13H5.1 rbc-1
cca-1 tom-1 egl-8 ptl-1 R02F11.2 dop-5 pde-1 gbb-1 T04C9.1 T12A7.2 F21D12.3 egl-19 nrx-1 gpcp-1 dmsr-8 saeg-1 sipa-1 nhr-88 lite-1 pde-4 tpa-1 ceh-18 unc-2 tent-5 nca-2
akap-1 cal-4 egl-21 qui-1 unc-7 gfrl-1 tax-6 gpa-7 W05F2.7 unc-9 exp-2 aat-5 H10E21.5 ilcr-1 slo-1 tmc-1 tps-1 slo-2 trk-1 spv-1 nlp-14 nlp-8 C34F6.10 shl-1 unc-58
ncx-2 gap-1 aex-3 unc-18 seb-3 mgl-2 unc-10 F28C1.3 lgc-39 wdfy-3 dgk-1 plc-1 lin-14 dnbp-1 klp-4 Y54G2A.26 clh-2 dop-2 nep-21 kin-29 hlh-30 par-1 pitp-1 sem-4 mef-2
